Organism: Mus musculus
Source: miEAA, GO Annotations indirect mature

microRNAs (16):
- mmu-miR-673-3p
- mmu-miR-338-3p
- mmu-miR-3962
- mmu-miR-709
- mmu-miR-181a-5p
- mmu-miR-706
- mmu-miR-130b-3p
- mmu-miR-721
- mmu-miR-139-5p
- mmu-miR-5135
- mmu-miR-130a-3p
- mmu-miR-301a-3p
- mmu-miR-3075-5p
- mmu-miR-301b-3p
- mmu-miR-3082-5p
- mmu-miR-665-3p

microRNA set: phosphatidylinositol-4,5-bisphosphate phosphatase activity (GO:0106019)
